Organism: Rattus norvegicus
Source: Gene Ontology annotations
Aspect: biological process
Evidence codes: ISO sequence orthology

Shown not to apply (1):
- Acot4 (acyl-CoA thioesterase 4): involved in, ISO

Further genes annotated to more specific terms (1):
- Acads (acyl-CoA dehydrogenase short chain)

GO term: butyrate metabolic process
The chemical reactions and pathways involving any butyrate, the anions of butyric acid (butanoic acid), a saturated, unbranched aliphatic acid.
Identifier: GO:0019605
Synonyms: butanoic acid metabolic process; butanoic acid metabolism; butyrate metabolism; butyric acid metabolic process; butyric acid metabolism
Parent terms: is a short-chain fatty acid metabolic process
Child terms with annotated genes: butyrate catabolic process (1)
